Organism: Aspergillus nidulans FGSC A4
Source: Gene Ontology annotations
Aspect: molecular function
Evidence codes: IBA biological aspect of ancestor; IEA electronic annotation

Genes annotated directly (2):
- ANIA_08867: enables, IBA; IEA
- ANIA_10353: enables, IBA; IEA

GO term: serine-tRNA ligase activity
Catalysis of the reaction: ATP + L-serine + tRNA(Ser) = AMP + diphosphate + L-seryl-tRNA(Ser). Also catalyzes the formation of L-seryl-tRNA(Sec) from tRNA(Sec), the special tRNA for selenocysteine.
Identifier: GO:0004828
Synonyms: seryl-tRNA synthetase activity
Parent terms: is a aminoacyl-tRNA ligase activity
